# non-syndromic X-linked intellectual disability 50

Organism: Danio rerio
Source: Alliance of Genome Resources disease annotations
Evidence codes: IEA electronic annotation

A non-syndromic X-linked intellectual disability characterized by moderate intellectual disability that has material basis in mutation in a region on chromosome Xp11.3-p11.21.

Associated genes (2):
- huwe1 (HECT, UBA and WWE domain containing E3 ubiquitin protein ligase 1): implicated via orthology, IEA based on TOM1 (Sce)
- syn1 (synapsin I): implicated via orthology, IEA based on SYN1 (Hsa)

Identifier: DOID:0112029
Synonyms: INTELLECTUAL DISABILITY, X-LINKED 50; MRX50; XLID50; X-linked intellectual developmental disorder 50; X-linked mental retardation 50
Parent terms: is a non-syndromic X-linked intellectual disability
